urate transmembrane transporter activity
Homo sapiens, Gene Ontology annotations

Enables the transfer of urate from one side of a membrane to the other. Urate is the anion of uric acid, 2,6,8-trioxypurine, the end product of purine metabolism in certain mammals and the main excretory product in uricotelic animals.

Identifier: GO:0015143
Synonyms: uric acid transmembrane transporter activity
Parent terms: is a salt transmembrane transporter activity
Aspect: molecular function
Evidence codes: IBA biological aspect of ancestor; IDA direct assay; IEA electronic annotation; IMP mutant phenotype; ISS sequence or structural similarity; TAS traceable author statement

Genes annotated directly (11):
- SLC22A12 (solute carrier family 22 member 12): enables, IDA PMID:12024214; TAS
- ABCC4 (ATP binding cassette subfamily C member 4 (PEL blood group)): enables, IMP PMID:15454390
- SLC2A9 (solute carrier family 2 member 9): enables, IDA PMID:18327257; IDA (occurs in plasma membrane) PMID:18842065; IDA (occurs in plasma membrane) PMID:22647630; IDA PMID:28083649; 2 more
- SLC52A1 (solute carrier family 52 member 1): enables, IDA PMID:41759742
- SLC17A4 (solute carrier family 17 member 4): enables, IDA PMID:22460716; IEA
- SLC29A3 (solute carrier family 29 member 3): enables, IDA PMID:41476938
- SLC17A3 (solute carrier family 17 member 3): enables, IDA PMID:20810651; TAS; IBA; IEA
- SLC22A13 (solute carrier family 22 member 13): enables, IDA PMID:18411268; IDA PMID:35144162
- ABCG2 (ATP binding cassette subfamily G member 2 (JR blood group)): enables, IMP PMID:19506252; IDA PMID:36749388
- SLC23A1 (solute carrier family 23 member 1): enables, IDA PMID:36749388; IEA
- SLC17A2 (solute carrier family 17 member 2): enables, ISS; IEA
